Organism: Canis lupus familiaris
Source: Gene Ontology annotations
Aspect: biological process
Evidence codes: IEA electronic annotation

Genes annotated directly (1):
- VCP (valosin containing protein): involved in, IEA

GO term: positive regulation of ATP biosynthetic process
Any process that activates or increases the frequency, rate or extent of ATP biosynthetic process.
Identifier: GO:2001171
Synonyms: positive regulation of ATP anabolism; positive regulation of ATP biosynthesis; positive regulation of ATP formation; positive regulation of ATP synthesis
Parent terms: is a positive regulation of purine nucleotide biosynthetic process; is a positive regulation of ATP metabolic process; is a regulation of ATP biosynthetic process
Regulates: positively regulates ATP biosynthetic process
